Transcription factor: BHLHE23 (basic helix-loop-helix family member e23)
Species: Homo sapiens
Database: ChEA3, ARCHS4 co-expression library
Content: the 300 genes whose expression follows the factor's most closely across public RNA-seq samples

Co-expressed genes (300):
CROCCP4 NKX1-1 TRIM43CP KRTAP5-6 GRAMD4P1 SMUG1P1 PRSS29P CCNJP1 GRAMD4P7 PAWRP1 CYP4F36P GM2AP2 TRBV6-6 KLF14 CROCC YBX1P4 MAP2K1P1 TNRC18P3 CD1E RBBP8P1 ECEL1P1 CD1B SALL4P1 CEACAMP1 LINC00265-3P
POLD2P1 FLT1P1 ELOA3DP KRT16P3 ARHGAP9 NRBF2P5 TCF7 MYO7B TFDP2 HNRNPA1P7 BIN2P2 NEUROG1 LEF1 OR2V2 RFPL4AP5 ADA CCDC42 NOTCH1 TRBV20-1 XKR7 GGTLC3 VN2R10P ZP3RP RPL7L1P7 CCNL1
ACTN4P1 PHLDB3 TRHR BMP6P1 ENPP7P14 HINT3 STK25P1 MTND5P5 CARMIL2 ZAP70 DDX39B JUND FAM90A17 HNRNPCP2 TUBG1P CCM2L GLIS1 HDAC4 PITPNM2 NHLH1 BAHCC1 CDK6 KRT8P49 MRE11P1 KRT17P1
UHRF1 CPXCR1 SPATA31A6 ABHD17AP6 NOP56 HNRNPUL2-BSCL2 H2BC7 IGFBPL1 GNA15 OR2AI1P UBTFL10 PLA2G6 TRAV1-1 UBAP2 OR10G9 UNC93B6 HOXD13 DTX1 MYB ADGRF3 UBE2D3P1 INSYN2B ARID1A CTC1 RTL3
TMEFF1 SENP3 CCR9 SNRPCP17 NKD2 ADAMTS17 MTCL1P1 UBE2Q2P1 MDGA1 CSKMT ATP2A3 CRYGA PROKR1 LMNB1 H2BC27P TRMT44 EIF4A2 IGHJ2 TTI2 TMEM234 HS6ST1 GOLGA8G DBN1 TCF3 CICP22
PPP6R1 SLC38A6 CILP2 EBF2 HEXIM1 EBF3 TFAP2E NHLRC4 SERP2 H2AC8 CBFA2T3 TRBV22-1 BCL7A IGHJ1 MARCKSL1 RTN3P1 WNT1 TUBB3 SMARCA4 GNPTAB MAZ ZNF575 UMODL1 NSD2 FOXS1
ANP32A SH3TC1 ST13P18 ILF3 ZNF512B ALG14 NUP210 PAQR5 LDLRAD4 MACROH2A1 TRBV6-5 FAM30C SNAPC4 LIPJ RALY VEZF1P1 RBMX H2BC4 GGTLC2 TUBB RHOQP2 SURF6P1 RCOR2 HCFC1 PMS2P7
H2BC19P H3C11 BCL11B RACK1 H1-10 SLC2AXP1 GPR25 TEX101 SMPD3 SPN TBCD POLD1 IGHV3-50 E2F1 FIGNL2 SF1 GOLGA8UP CHST11 PLPPR3 SEPTIN6 HNRNPA1P67 PRDM12 LZTS1 CENPVL3 WBP1
SETP5 FUS IKZF1 ZDHHC19 CYP4F44P H2AX TLX3 H4C13 ACAP1 CELSR3 ITGA4 TMEM107 LRRIQ3 DOLPP1 DRD2 POLR2J2 KIF21B CALB2 PCBP4 GABRR2 AVP H2AC25 CD3E ELK1 OR7E99P
GNL3 REXO1L12P MRPS31P2 GSE1 INCENP SIAE SHMT1P1 DISP3 PENK CHST8 MYBL2 ZBED4 TUBBP10 ACAP3 AEBP1 HIRA TLCD3B PPP1R3G KRTAP4-16 DLL3 NOP53 PRMT1 SART1 IKZF2 KCNG1
CEP131 TMEM131L CYP51A1P3 ATXN2L CRMP1 ESS2 SBF1 GXYLT2 POLE TXLNGY NOP58 UBTF PTPRS TRIM28 TRBC2 NBPF3 P2RY8 TMCO5A MZB1 SP7 CCAR1 ELOVL4 HES4 TRBC1 EMBP1
H3C8 HS3ST6 AARS2 MSI2 ZNF653 NRARP FBXL19 CYP2D7 FAM30B TUBB2B NOTCH3 PLCG1 CT47B1 TAF1D GRM2 NUTF2P2 SPPL2B HPDL GPRASP3P1 KLF8P1 EPHB6 SRRT TAF15 STMN3 PTENP1
